# GOBP_POSITIVE_REGULATION_OF_PROTEIN_LOCALIZATION_TO_MITOCHONDRION

Organism: Mus musculus
Source: MSigDB 2026.2.Mm, GO biological process

positive regulation of protein localization to mitochondrion

Members (11):
- Adcy10 (adenylate cyclase 10)
- Bbc3 (BCL2 binding component 3)
- Fbxw7 (F-box and WD-40 domain protein 7)
- Gsk3a (glycogen synthase kinase 3 alpha)
- Hspa1l (heat shock protein 1-like)
- Pmaip1 (phorbol-12-myristate-13-acetate-induced protein 1)
- Prkaa1 (protein kinase, AMP-activated, alpha 1 catalytic subunit)
- Ptpn5 (protein tyrosine phosphatase, non-receptor type 5)
- Sh3glb1 (SH3-domain GRB2-like B1 (endophilin))
- Tomm7 (translocase of outer mitochondrial membrane 7)
- Tomm70a (translocase of outer mitochondrial membrane 70A)

Exact source: GO:1903749
